Organism: Mus musculus
Source: miEAA, MNDR precursor

microRNAs (1):
- mmu-mir-146a

microRNA set: Thyroid cancer
